# U7 snRNA binding

Organism: Gallus gallus
Source: Gene Ontology annotations
Aspect: molecular function
Evidence codes: IBA biological aspect of ancestor; IEA electronic annotation

Binding to a U7 small nuclear RNA (U7 snRNA).

Genes annotated directly (2):
- LSM11 (LSM11, U7 small nuclear RNA associated): enables, IEA; IBA
- LSM10 (LSM10, U7 small nuclear RNA associated): enables, IBA; IEA

Identifier: GO:0071209
Parent terms: is a snRNA binding
